TCTN2
Homo sapiens, Harmonizome dataset Pathway Commons Protein-Protein Interactions

tectonic family member 2. This gene encodes a type I membrane protein that belongs to the tectonic family. Studies in mice suggest that this protein may be involved in hedgehog signaling, and essential for ciliogenesis. Mutations in this gene are associated with Meckel syndrome type 8. Alternatively spliced transcript variants encoding different isoforms have been found for this gene. [provided by RefSeq, Oct 2011] (NCBI Entrez Gene Database, 79867)

Link: http://www.ncbi.nlm.nih.gov/gene/79867
Set type: interacting protein
Association: protein-protein associations from low-throughput or high-throughput protein-protein interaction data
Measurement: association by data aggregation

Genes (3):
- ELAVL1 (ELAV like RNA binding protein 1)
- FBXO6 (F-box protein 6)
- UBC (ubiquitin C)
